Organism: Canis lupus familiaris
Source: Gene Ontology annotations
Aspect: biological process
Evidence codes: IBA biological aspect of ancestor; IEA electronic annotation

Genes annotated directly (4):
- ERRFI1 (ERBB receptor feedback inhibitor 1): involved in, IEA
- LOC119876865 (corneodesmosin): involved in, IEA; IBA
- PSEN1 (presenilin 1): involved in, IEA
- COL1A1 (collagen type I alpha 1 chain): involved in, IEA

GO term: skin morphogenesis
The process in which the anatomical structures of the skin are generated and organized. The skin is the external membranous integument of an animal. In vertebrates the skin generally consists of two layers, an outer nonsensitive and nonvascular epidermis (cuticle or skarfskin) composed of cells which are constantly growing and multiplying in the deeper, and being thrown off in the superficial layers, as well as an inner, sensitive and vascular dermis (cutis, corium or true skin) composed mostly of connective tissue.
Identifier: GO:0043589
Parent terms: is a animal organ morphogenesis; part of skin development
